PMC10380881__F1
Homo sapiens, Harmonizome dataset PFOCR Pathway Figure Associations 2024

Genetic Modulation of the Erythrocyte Phenotype Associated with Retinopathy of Prematurity—A Multicenter Portuguese Cohort Study (Pathway Figure Optical Character Recognition, )

Study: PMC10380881
Link: https://pfocr.wikipathways.org/figures/PMC10380881__F1.html
Set type: pathway
Association: protein-pathway associations extracted from figures in published literature
Measurement: association by literature curation

Genes (8):
- AHCY (adenosylhomocysteinase)
- CBS (cystathionine beta-synthase)
- DHFR (dihydrofolate reductase)
- KDM1A (lysine demethylase 1A)
- MTHFR (methylenetetrahydrofolate reductase)
- MTR (5-methyltetrahydrofolate-homocysteine methyltransferase)
- MTRR (5-methyltetrahydrofolate-homocysteine methyltransferase reductase)
- TYMS (thymidylate synthetase)
